Gene set: HP_SEPSIS
Species: Homo sapiens
Database: MSigDB 2026.2.Hs, Human Phenotype Ontology
Description: Sepsis. Sepsis is defined as life-threatening organ dysfunction caused by a dysregulated host response to infection. [https://orcid.org/0000-0002-0736-9199, PMID:26903338]
Exact source: HP:0100806

Members (139):
- BLNK (B cell linker)
- CHD7 (chromodomain helicase DNA binding protein 7)
- DEPDC5 (DEP domain containing 5, GATOR1 subcomplex subunit)
- LRRC8A (leucine rich repeat containing 8 VRAC subunit A)
- ALG1 (ALG1 chitobiosyldiphosphodolichol beta-mannosyltransferase)
- AP1S3 (adaptor related protein complex 1 subunit sigma 3)
- PEX1 (peroxisomal biogenesis factor 1)
- CYBA (cytochrome b-245 alpha chain)
- CD79B (CD79b molecule)
- CD40LG (CD40 ligand)
- AIRE (autoimmune regulator)
- IGLL1 (immunoglobulin lambda like polypeptide 1)
- VPS33A (VPS33A core subunit of CORVET and HOPS complexes)
- SERAC1 (serine active site containing 1)
- MYLK (myosin light chain kinase)
- STIM1 (stromal interaction molecule 1)
- LAMB3 (laminin subunit beta 3)
- GJB6 (gap junction protein beta 6)
- DNAJC21 (DnaJ heat shock protein family (Hsp40) member C21)
- EDNRB (endothelin receptor type B)
- SMO (smoothened, frizzled class receptor)
- RNU6ATAC (RNA, U6atac small nuclear)
- APC (APC regulator of Wnt signaling pathway)
- IKZF1 (IKAROS family zinc finger 1)
- FOXN1 (forkhead box N1)
- HMOX1 (heme oxygenase 1)
- SBDS (SBDS ribosome maturation factor)
- IGHM (immunoglobulin heavy constant mu)
- G6PC3 (glucose-6-phosphatase catalytic subunit 3)
- SULT2B1 (sulfotransferase family 2B member 1)
- NCF2 (neutrophil cytosolic factor 2)
- CTNNB1 (catenin beta 1)
- NOTCH3 (notch receptor 3)
- IL7R (interleukin 7 receptor)
- CYP4F22 (cytochrome P450 family 4 subfamily F member 22)
- ALOX12B (arachidonate 12-lipoxygenase, 12R type)
- IKBKG (inhibitor of nuclear factor kappa B kinase regulatory subunit gamma)
- CD79A (CD79a molecule)
- LAMC2 (laminin subunit gamma 2)
- RMRP (RNA component of mitochondrial RNA processing endoribonuclease)
- LRBA (LPS responsive beige-like anchor protein)
- RAG1 (recombination activating 1)
- PIK3R1 (phosphoinositide-3-kinase regulatory subunit 1)
- GALT (galactose-1-phosphate uridylyltransferase)
- ELANE (elastase, neutrophil expressed)
- PSMB10 (proteasome 20S subunit beta 10)
- KRT5 (keratin 5)
- SDR9C7 (short chain dehydrogenase/reductase family 9C member 7)
- ERBB3 (erb-b2 receptor tyrosine kinase 3)
- FOXP3 (forkhead box P3)
- RNF13 (ring finger protein 13)
- CXCR4 (C-X-C motif chemokine receptor 4)
- C1QB (complement C1q B chain)
- LAMA3 (laminin subunit alpha 3)
- NRTN (neurturin)
- FBXO22 (F-box protein 22)
- HYOU1 (hypoxia up-regulated 1)
- IGKC (immunoglobulin kappa constant)
- SEC61A1 (SEC61 translocon subunit alpha 1)
- CYBB (cytochrome b-245 beta chain)
- ALDH3A2 (aldehyde dehydrogenase 3 family member A2)
- ALG12 (ALG12 alpha-1,6-mannosyltransferase)
- PIK3CD (phosphatidylinositol-4,5-bisphosphate 3-kinase catalytic subunit delta)
- WAS (WASP actin nucleation promoting factor)
- ABCD1 (ATP binding cassette subfamily D member 1)
- BTK (Bruton tyrosine kinase)
- SEMA3C (semaphorin 3C)
- CD27 (CD27 molecule)
- ADA (adenosine deaminase)
- MRTFA (myocardin related transcription factor A)
- RET (ret proto-oncogene)
- TCF3 (transcription factor 3)
- IL2RG (interleukin 2 receptor subunit gamma)
- RAG2 (recombination activating 2)
- NFKB2 (nuclear factor kappa B subunit 2)
- MYH11 (myosin heavy chain 11)
- ECE1 (endothelin converting enzyme 1)
- ABCA12 (ATP binding cassette subfamily A member 12)
- LMOD1 (leiomodin 1)
- DEF6 (DEF6 guanine nucleotide exchange factor)
- NIPAL4 (NIPA like domain containing 4)
- FERMT3 (FERM domain containing kindlin 3)
- ACTG2 (actin gamma 2, smooth muscle)
- ASPRV1 (aspartic peptidase retroviral like 1)
- SPINK5 (serine peptidase inhibitor Kazal type 5)
- SMARCD2 (SWI/SNF related BAF chromatin remodeling complex subunit D2)
- TREX1 (three prime repair exonuclease 1)
- PKP1 (plakophilin 1)
- SFTPB (surfactant protein B)
- ERBB2 (erb-b2 receptor tyrosine kinase 2)
- CTLA4 (cytotoxic T-lymphocyte associated protein 4)
- SPI1 (Spi-1 proto-oncogene)
- GDNF (glial cell derived neurotrophic factor)
- NCF4 (neutrophil cytosolic factor 4)
- RFXANK (regulatory factor X associated ankyrin containing protein)
- MNX1 (motor neuron and pancreas homeobox 1)
- MMUT (methylmalonyl-CoA mutase)
- SAMD9 (sterile alpha motif domain containing 9)
- SASH3 (SAM and SH3 domain containing 3)
- YARS1 (tyrosyl-tRNA synthetase 1)
- PEX19 (peroxisomal biogenesis factor 19)
- IL36RN (interleukin 36 receptor antagonist)
- GALM (galactose mutarotase)
- EFL1 (elongation factor like GTPase 1)
- STK4 (serine/threonine kinase 4)
- FCGR3B (Fc gamma receptor IIIb)
- EDN3 (endothelin 3)
- HLA-B (major histocompatibility complex, class I, B)
- AK2 (adenylate kinase 2)
- COG4 (component of oligomeric golgi complex 4)
- NEUROG3 (neurogenin 3)
- CTCF (CCCTC-binding factor)
- NCF1 (neutrophil cytosolic factor 1)
- TFRC (transferrin receptor)
- FOCAD (focadhesin)
- EXTL3 (exostosin like glycosyltransferase 3)
- RAC2 (Rac family small GTPase 2)
- SEL1L (SEL1L adaptor subunit of SYVN1 ubiquitin ligase)
- COX8A (cytochrome c oxidase subunit 8A)
- LIPN (lipase family member N)
- SREBF1 (sterol regulatory element binding transcription factor 1)
- RFX5 (regulatory factor X5)
- SFTPC (surfactant protein C)
- ABCA3 (ATP binding cassette subfamily A member 3)
- COPZ1 (coat protein complex I subunit zeta 1)
- CYBC1 (cytochrome b-245 chaperone 1)
- PGM3 (phosphoglucomutase 3)
- MYD88 (MYD88 innate immune signal transduction adaptor)
- ATP7A (ATPase copper transporting alpha)
- TGM1 (transglutaminase 1)
- SEMA3D (semaphorin 3D)
- IGHG2 (immunoglobulin heavy constant gamma 2 (G2m marker))
- GJB2 (gap junction protein beta 2)
- IDH1 (isocitrate dehydrogenase (NADP(+)) 1)
- NUDCD3 (NudC domain containing 3)
- DCLRE1C (DNA cross-link repair 1C)
- DOCK8 (dedicator of cytokinesis 8)
- KRT14 (keratin 14)
- ALOXE3 (arachidonate epidermal lipoxygenase 3)
